Organism: Mus musculus
Source: miEAA, miRBase Seed family mature

microRNAs (1):
mmu-miR-7044-3p

microRNA set: UGCAGCC
